MP_INCREASED_TYPE_II_PNEUMOCYTE_NUMBER
Mus musculus, MSigDB 2026.2.Mm, Mammalian Phenotype Ontology

greater number of the granular and roughly cuboidal cells typically found at the alveolar-septal junction that modulate the fluid surrounding the alveolar epithelium by secreting and recycling surfactants, and also contribute to tissue repair and can differentiate after injury into a type I pneumocyte; type II cells cover a much smaller surface area than type I cells (less than 5 percent), but are much more numerous and contain lamellar bodies on the apical surface where surfactant is stored

Exact source: MP:0010810

Members (14):
Errfi1, Sftpd, Lipa, Igf1, Adgrf5, Fstl1, Nr3c1, Sftpc, Copa, Gli2, Cldn18, Bmper, Hoxa5, Cebpa
